DALTROBAN
Homo sapiens, DSigDB

Evidence: PubChem bioassay activity

Targets (1):
- PPARG (peroxisome proliferator activated receptor gamma): Ratio Potency (uM) 23.9145 uM
